polycystic liver disease 2
Rattus norvegicus, Rat Genome Database disease ontology annotations

A liver disease characterized by the presence of multiple liver cysts resulting from structural changes in the biliary tree during development that has material basis in heterozygous mutation in the SEC63 gene on chromosome 6q21.

Identifier: DOID:0060975
Synonyms: PCLD2; polycystic liver disease 2 with or without kidney cysts; SEC63-RELATED CONDITION
Parent terms: is a polycystic liver disease
Evidence codes: ISO sequence orthology

Genes annotated directly (1):
- Sec63 (SEC63 protein translocation regulator): ISO from OMIM; ISO PMID:15133510; ISO from ClinVar PMID:20095989
